Compound: dextrorphan
Species: Homo sapiens
Database: Probes & Drugs

Targets (22):
- SCN1A (sodium voltage-gated channel alpha subunit 1): biochemical pActivity 4.75
- CHRM1 (cholinergic receptor muscarinic 1): biochemical pActivity 4.75
- HIF1A (hypoxia inducible factor 1 subunit alpha): biochemical pActivity 4.9
- GRIN2B (glutamate ionotropic receptor NMDA type subunit 2B): biochemical pActivity 6.66
- SCN2A (sodium voltage-gated channel alpha subunit 2): biochemical pActivity 4.75
- AMPC: biochemical pActivity 4.6
- GRIN2D (glutamate ionotropic receptor NMDA type subunit 2D): biochemical pActivity 6.66
- CYP2D6 (cytochrome P450 family 2 subfamily D member 6 (gene/pseudogene)): biochemical pActivity 4.5
- SCN3A (sodium voltage-gated channel alpha subunit 3): biochemical pActivity 4.75
- HTT (huntingtin): biochemical pActivity 4.45
- SLC22A1 (solute carrier family 22 member 1): cellular pActivity 5.22
- GRIN2C (glutamate ionotropic receptor NMDA type subunit 2C): blocker; biochemical pActivity 6.94
- GRIN3B (glutamate ionotropic receptor NMDA type subunit 3B): biochemical pActivity 6.66
- ACHE (acetylcholinesterase (Yt blood group)): biochemical pActivity 4.7
- MRGPRX2 (MAS related GPR family member X2): cellular pActivity 5.38
- GRIN2A (glutamate ionotropic receptor NMDA type subunit 2A): biochemical pActivity 6.66
- GRIN3A (glutamate ionotropic receptor NMDA type subunit 3A): biochemical pActivity 6.66
- SLC6A2 (solute carrier family 6 member 2): biochemical pActivity 5.55
- OPRM1 (opioid receptor mu 1): cellular pActivity 4.96
- TGR: biochemical pActivity 4.4
- GRIN1 (glutamate ionotropic receptor NMDA type subunit 1): biochemical pActivity 6.66
- LMNA (lamin A/C): biochemical pActivity 4.45
